GO term: angiotensin maturation
Species: Homo sapiens
Database: Gene Ontology annotations
Description: The process leading to the attainment of the full functional capacity of angiotensin by conversion of angiotensinogen into mature angiotensin in the blood.
Identifier: GO:0002003
Parent terms: is a peptide hormone processing; part of regulation of angiotensin levels in blood
Aspect: biological process
Evidence codes: IBA biological aspect of ancestor; IC inferred by curator; IDA direct assay; IEA electronic annotation; NAS non-traceable author statement; TAS traceable author statement

Genes annotated directly (9):
- ACE (angiotensin I converting enzyme): involved in, IDA PMID:11432860; IDA PMID:1320019; IC PMID:1668266; IDA PMID:4322742; 3 more
- ACE2 (angiotensin converting enzyme 2): involved in, IC PMID:10924499; IBA; IEA
- ANPEP (alanyl aminopeptidase, membrane): involved in, IBA; IEA
- ATP6AP2 (ATPase H+ transporting accessory protein 2): involved in, IDA PMID:12045255; IDA PMID:15746149
- CMA1 (chymase 1): involved in, TAS
- CTSG (cathepsin G): involved in, TAS
- CTSZ (cathepsin Z): involved in, TAS
- ENPEP (glutamyl aminopeptidase): involved in, NAS PMID:19608358; IBA; IEA
- REN (renin): involved in, IDA PMID:12045255; TAS; IBA; IEA

Genes annotated directly: involved in, IEA (4):
CPA3, MME, PRCP, PREP
